# histone H3K27me2/H3K27me3 demethylase activity

Organism: Sus scrofa
Source: Gene Ontology annotations
Aspect: molecular function
Evidence codes: IBA biological aspect of ancestor; IEA electronic annotation

Catalysis of the removal of a methyl group from a tri- or a dimethyl-lysine residue at position 27 of the histone H3 protein. This is a dioxygenase reaction that is dependent on Fe(II) and 2-oxoglutarate.

Genes annotated directly (5):
- KDM7A (lysine demethylase 7A): enables, IEA
- KDM6B (lysine demethylase 6B): enables, IEA; IBA
- KDM6A (lysine demethylase 6A): enables, IEA; IBA
- PHF8 (PHD finger protein 8): enables, IEA
- I3L6E6: enables, IEA

Identifier: GO:0071558
Synonyms: histone H3-tri/di-methyl-lysine-27 demethylase activity
Parent terms: is a 2-oxoglutarate-dependent dioxygenase activity; is a histone H3 demethylase activity
